Intestinal stem cells, Biliary
Mus musculus, singleCellBase

Papers: YAP, but Not RSPO-LGR4/5, Signaling in Biliary Epithelial Cells Promotes a Ductular Reaction in Response to Liver Injury
Tissue: Biliary

Markers, PMID 31080135 (1):
Clu
